Organism: Rattus norvegicus
Source: miEAA, miRBase Family precursor

microRNAs (4):
- rno-mir-195
- rno-mir-15b
- rno-mir-16
- rno-mir-15a

microRNA set: mir-15
